Organism: Mus musculus (genes given as human orthologs)
Source: Harmonizome dataset MPO Gene-Phenotype Associations
Set type: phenotype
Association: gene-phenotype associations from phenotyping studies of knockout mice
Measurement: association by various assays depending on phenotype

Genes (12):
- ADCY10 (adenylate cyclase 10)
- ADCY3 (adenylate cyclase 3)
- ATP1A4 (ATPase Na+/K+ transporting subunit alpha 4)
- CATSPER3 (cation channel sperm associated 3)
- CATSPER4 (cation channel sperm associated 4)
- CFTR (CF transmembrane conductance regulator)
- KCNU1 (potassium calcium-activated channel subfamily U member 1)
- NECTIN2 (nectin cell adhesion molecule 2)
- PKDREJ (polycystin family receptor for egg jelly)
- SEPTIN4 (septin 4)
- SMPD1 (sphingomyelin phosphodiesterase 1)
- UBE3A (ubiquitin protein ligase E3A)

Gene list: abnormal sperm capacitation
anomaly in the change undergone by spermatozoa in the female genital tract that enables them to penetrate and fertilize an egg (Mammalian Phenotype Ontology, MP_0013286)
Link: http://www.informatics.jax.org/searches/Phat.cgi?id=MP:0013286
